Organism: Homo sapiens
Source: Probes & Drugs

Targets (5):
- ADRA2C (adrenoceptor alpha 2C): biochemical pActivity 5.92
- HRH1 (histamine receptor H1): biochemical pActivity 5.45
- SLC6A3 (solute carrier family 6 member 3): biochemical pActivity 5.47
- TMEM97 (transmembrane protein 97): biochemical pActivity 6.61
- ADRA1D (adrenoceptor alpha 1D): biochemical pActivity 5.49

Compound: ML246
